microRNA set: PPARD
Species: Homo sapiens
Database: miEAA, miRTarBase mature

microRNAs (16):
- hsa-miR-511-3p
- hsa-miR-205-3p
- hsa-miR-29b-3p
- hsa-miR-30a-3p
- hsa-miR-520f-3p
- hsa-miR-148a-3p
- hsa-miR-302c-3p
- hsa-miR-148b-3p
- hsa-miR-92a-3p
- hsa-miR-30d-3p
- hsa-miR-218-5p
- hsa-miR-152-3p
- hsa-miR-331-3p
- hsa-miR-30e-3p
- hsa-miR-6867-5p
- hsa-miR-4276
